# tetrahydrofolate interconversion

Organism: Homo sapiens
Source: Harmonizome dataset GO Biological Process Annotations 2015
Set type: biological process

The chemical reactions and pathways by which one-carbon (C1) units are transferred between tetrahydrofolate molecules, to synthesise other tetrahydrofolate molecules. (Gene Ontology, GO_0035999)

Genes (7):
SHMT1, MTHFD2L, MTHFD1, MTHFR, MTHFD1L, FTCD, SHMT2

Link: http://amigo.geneontology.org/amigo/term/GO:0035999
